# GO0070053 thrombospondin receptor activity

Organism: Homo sapiens
Source: miEAA, miRWalk GO mature

microRNAs (10):
- hsa-miR-21-5p
- hsa-miR-26b-5p
- hsa-miR-335-5p
- hsa-miR-16-5p
- hsa-miR-9-5p
- hsa-let-7b-5p
- hsa-miR-1-3p
- hsa-miR-505-3p
- hsa-miR-124-3p
- hsa-miR-155-5p
